# Anaphylaxis

Organism: Homo sapiens
Source: Rat Genome Database disease ontology annotations
Evidence codes: EXP inferred from experiment; IAGP association of genotype and phenotype; IDA direct assay; IEP expression pattern; IMP mutant phenotype; ISO sequence orthology

An acute hypersensitivity reaction due to exposure to a previously encountered ANTIGEN. The reaction may include rapidly progressing URTICARIA, respiratory distress, vascular collapse, systemic SHOCK, and death.

Genes annotated directly (17):
- IL4 (interleukin 4): IEP PMID:28095662; ISO PMID:24468678
- ASPG (asparaginase): EXP from CTD PMID:65671
- NLRP3 (NLR family pyrin domain containing 3): EXP from CTD PMID:19767079
- CABS1 (calcium binding protein, spermatid associated 1): treatment, IDA PMID:25632019
- PTGS1 (prostaglandin-endoperoxide synthase 1): ISO PMID:18480553
- ADRB1 (adrenoceptor beta 1): disease progression, ISO PMID:20959119
- VCAM1 (vascular cell adhesion molecule 1): ISO PMID:21604443
- KNG1 (kininogen 1): EXP from CTD PMID:7623993
- BTK (Bruton tyrosine kinase): treatment, ISO PMID:22228807
- PTGS2 (prostaglandin-endoperoxide synthase 2): ISO PMID:17822719; ISO PMID:18480553
- HP (haptoglobin): IDA PMID:12147031
- GRAP2 (GRB2 related adaptor protein 2): ameliorates, ISO PMID:18664516
- FCGR2A (Fc gamma receptor IIa): IMP PMID:26396093 | susceptibility, IAGP PMID:23545275
- AGT (angiotensinogen): IEP PMID:1422942
- CMA1 (chymase 1): IEP PMID:17081716
- HDAC3 (histone deacetylase 3): ISO PMID:24619412
- LTB4R (leukotriene B4 receptor): EXP from CTD PMID:10934231

Identifier: DOID:9007278
Synonyms: Anaphylactic Reaction; Anaphylactic Reactions; Anaphylactic Shock
Parent terms: is a Immediate Hypersensitivity
